vesicle tethering complex
Aspergillus nidulans FGSC A4, Gene Ontology annotations

Any protein complex that plays a role in vesicle tethering.

Identifier: GO:0099023
Parent terms: is a protein-containing complex
Child terms with annotated genes: exocyst (9); GARP complex (4); COG complex (4); TRAPP complex (11); HOPS complex (5); CORVET complex (3); Dsl1/NZR complex (2)
Aspect: cellular component
Evidence codes: IEA electronic annotation

Genes annotated directly (1):
- vp16 (tethering complex subunit VPS16): part of, IEA

Further genes annotated to more specific terms (37):
ANIA_00244, ANIA_00462, ANIA_00763, ANIA_01002, ANIA_01038, ANIA_01248, ANIA_01988, ANIA_02418, ANIA_02461, ANIA_02736, ANIA_03015, ANIA_04014, ANIA_04358, ANIA_04876, ANIA_04884, ANIA_04886, ANIA_04930, ANIA_06493, ANIA_06533, ANIA_06596, ANIA_06825, ANIA_07311, ANIA_07462, ANIA_07993, ANIA_08828,
ANIA_08879, ANIA_09086, ANIA_09435, ANIA_10061, ANIA_10826, ANIA_10849, ANIA_11007, ANIA_11500, cog6, digA, exo70, exo84
